Organism: Homo sapiens
Source: DisGeNET, all sources
Class: Neoplastic Process

Score below 0.1, mostly text-mined (15):
ALB, CALCR, CALR, CX3CR1, EGFR, HSP90AA1, NHS, S100A9, CX3CL1, SLC6A8, SMS, VEGFC, LINC00852, RSS, CXCL17

Disease: Secondary malignant neoplasm of vertebral column
UMLS: C0684550
